Atypical Inclusion-Body Disease
Homo sapiens, Harmonizome dataset DisGeNET Gene-Disease Associations

Link: https://www.disgenet.org/browser/0/1/0/C0751776
Set type: disease
Association: gene-disease associations curated from genetic association studies
Measurement: genetic association by data aggregation from genome-wide association and other genetic association studies

Genes (17):
- AFG3L2 (AFG3 like matrix AAA peptidase subunit 2)
- ATN1 (atrophin 1)
- CERS1 (ceramide synthase 1)
- CHD2 (chromodomain helicase DNA binding protein 2)
- CLN6 (CLN6 transmembrane ER protein)
- EPM2A (EPM2A glucan phosphatase, laforin)
- GOSR2 (golgi SNAP receptor complex member 2)
- KCNC1 (potassium voltage-gated channel subfamily C member 1)
- LMNB2 (lamin B2)
- NEU1 (neuraminidase 1)
- NHLRC1 (NHL repeat containing E3 ubiquitin protein ligase 1)
- PRDM8 (PR/SET domain 8)
- PRNP (prion protein (Kanno blood group))
- SACS (sacsin molecular chaperone)
- SERPINI1 (serpin family I member 1)
- TBC1D24 (TBC1 domain family member 24)
- TSC1 (TSC complex subunit 1)
